GO term: dihydroorotate dehydrogenase activity
Species: Aspergillus nidulans FGSC A4
Database: Gene Ontology annotations
Description: Catalysis of the reaction: (S)-dihydroorotate + A = AH(2) + orotate.
Identifier: GO:0004152
Parent terms: is a oxidoreductase activity, acting on the CH-CH group of donors
Child terms with annotated genes: dihydroorotate dehydrogenase (NAD+) activity (1); dihydroorotate dehydrogenase (quinone) activity (1)
Aspect: molecular function
Evidence codes: IBA biological aspect of ancestor; IEA electronic annotation; IMP mutant phenotype

Genes annotated directly (1):
- ANIA_05909 (protein pyrE): enables, IMP PMID:8660469; IBA; IEA
